Organism: Bos taurus
Source: Gene Ontology annotations
Aspect: biological process
Evidence codes: IBA biological aspect of ancestor; IEA electronic annotation

Genes annotated directly (4):
- ADSS1 (adenylosuccinate synthase 1): involved in, IEA
- ADSL (adenylosuccinate lyase): involved in, IEA
- NUDT2 (nudix hydrolase 2): involved in, IBA
- ADSS2 (adenylosuccinate synthase 2): involved in, IEA

Further genes annotated to more specific terms (7):
APRT, PPAT, GART, ATIC, ADK, PFAS, ADA

GO term: AMP biosynthetic process
The chemical reactions and pathways resulting in the formation of AMP, adenosine monophosphate.
Identifier: GO:0006167
Synonyms: AMP anabolism; AMP biosynthesis; AMP formation; AMP synthesis
Parent terms: is a purine ribonucleotide biosynthetic process; is a purine ribonucleoside monophosphate biosynthetic process; is a AMP metabolic process
Child terms with annotated genes: 'de novo' AMP biosynthetic process (7); AMP salvage (4)
